Phenotype: abnormal retina neuronal layer morphology
Species: Mus musculus
Database: Mouse Genome Informatics, Mammalian Phenotype annotations of single-gene genotypes
Description: any structural anomaly of any of the neuronal layers that make up the retina, including the ganglion cell, inner plexiform, inner nuclear, outer plexiform, outer nuclear layers, the inner and outer segments
Identifier: MP:0006069
Synonyms: abnormal retinal neuronal layer morphology
Parent terms: is a abnormal retina layer morphology
Child terms with annotated genes: abnormal retina photoreceptor layer morphology (227); abnormal retina outer nuclear layer morphology (238); abnormal retina outer plexiform layer morphology (46); abnormal retina inner nuclear layer morphology (128); abnormal retina inner plexiform layer morphology (33); abnormal retina ganglion layer morphology (99); abnormal retina nerve fiber layer morphology (17)
Further genes annotated only to more specific terms: 405

Genes whose perturbation gives this phenotype (46):
- Adam9 (ADAM metallopeptidase domain 9): Adam9<tm1Bbl>/Adam9<tm1Bbl> PMID:19409519
- Aipl1 (aryl hydrocarbon receptor-interacting protein-like 1): Aipl1<tm1Mad>/Aipl1<tm1Mad> PMID:15582159
- Apaf1 (apoptotic peptidase activating factor 1): Apaf1<tm1Her>/Apaf1<tm1Her> PMID:10656767
- Arl6 (ADP-ribosylation factor-like 6): Arl6<tm2Vcs>/Arl6<tm2Vcs> PMID:22139371
- Atp1b2 (ATPase, Na+/K+ transporting, beta 2 polypeptide): Atp1b2<tm1(Atp1b1)Mtg>/Atp1b2<tm1(Atp1b1)Mtg> PMID:9801359
- Cabp4 (calcium binding protein 4): Cabp4<tm1Kpal>/Cabp4<tm1Kpal> PMID:15452577
- Cacna1f (calcium channel, voltage-dependent, alpha 1F subunit): Cacna1f<tm1Ntbh>/Y PMID:16155113; Cacna1f<tm1Ntbh>/Cacna1f<tm1Ntbh> PMID:16155113
- Cdkn1b (cyclin dependent kinase inhibitor 1B): Cdkn1b<tm1Mlf>/Cdkn1b<tm1Mlf> PMID:8646781
- Cdkn2a (cyclin dependent kinase inhibitor 2A): Cdkn2a<tm1Rdp>/Cdkn2a<tm1Rdp> PMID:16620915
- Clcn3 (chloride channel, voltage-sensitive 3): Clcn3<tm1Suc>/Clcn3<tm1Suc> PMID:12059962
- Cln3 (CLN3 lysosomal/endosomal transmembrane protein, battenin): Cln3<tm1.1Mem>/Cln3<tm1.1Mem> PMID:12374761
- Col4a1 (collagen, type IV, alpha 1): Col4a1<deltaex40>/Col4a1<+> PMID:21625620
- Dscam (DS cell adhesion molecule): Dscam<2J>/Dscam<2J> PMID:23300735
- Eml1 (echinoderm microtubule associated protein like 1): Eml1<tvrm360>/Eml1<tvrm360> PMID:32221352
- Fat1 (FAT atypical cadherin 1): Fat1<tm1Cfc>/Fat1<tm1Cfc> PMID:12724416
- Fat3 (FAT atypical cadherin 3): Fat3<tm1.2Good>/Fat3<tm1.2Good> PMID:21903076
- Foxg1 (forkhead box G1): Foxg1<tm1M>/Foxg1<tm1M> PMID:7605629
- Foxn4 (forkhead box N4): Foxn4<tm1Xia>/Foxn4<tm1Xia> PMID:15363391
- Gas1 (growth arrest specific 1): Gas1<tm1Fan>/Gas1<tm1Fan> PMID:11456441
- Gnat1 (G protein subunit alpha transducin 1): Gnat1<tm1Clma>/Gnat1<tm1Clma> PMID:11095744
- Hes1 (hes family bHLH transcription factor 1): Hes1<tm1Fgu>/Hes1<tm1Fgu> PMID:10205173
- hug (hugger): hug/hug PMID:9166582
- Ins2 (insulin II): Ins2<Akita>/Ins2<+> PMID:15914643
- Large1 (LARGE xylosyl- and glucuronyltransferase 1): Large1<vls>/Large1<vls> PMID:16111892; Large1<myd-3J>/Large1<myd-3J>
- Lemd2 (LEM domain containing 2): Lemd2<Gt(DD0639)Wtsi>/Lemd2<Gt(DD0639)Wtsi> PMID:25790465
- Lrit3 (leucine-rich repeat, immunoglobulin-like and transmembrane domains 3): Lrit3<tm1Lex>/Lrit3<tm1Lex> PMID:24598786
- Lrp5 (low density lipoprotein receptor-related protein 5): Lrp5<tvrm111B>/Lrp5<tvrm111B> PMID:28356706
- Mitf (melanogenesis associated transcription factor): Mitf<Mi>/Mitf<Mi> PMID:4963367; Mitf<Mi-wh>/Mitf<Mi-wh> PMID:4963367
- Mp (micropinna microphthalmia): Mp/Mp<+> PMID:24348270; Mp/Mp PMID:24348270
- Pax2 (paired box 2): Pax2<1Neu>/Pax2<+> PMID:8943028
- Pdgfb (platelet derived growth factor subunit B): Pdgfb<tm3.1Cbet>/Pdgfb<tm3.1Cbet> PMID:12897053
- Phactr4 (phosphatase and actin regulator 4): Phactr4<humdy>/Phactr4<humdy> PMID:17609112
- Pknox1 (Pbx/knotted 1 homeobox): Pknox1<Gt(OST71835)Lex>/Pknox1<Gt(OST71835)Lex> PMID:16847320
- Ppt1 (palmitoyl-protein thioesterase 1): Ppt1<tm1Aj>/Ppt1<tm1Aj> PMID:15649713
- Prph2 (peripherin 2): Prph2<Rd2>/Prph2<Rd2> PMID:7440795
- Rab23 (RAB23, member RAS oncogene family): Rab23<opb>/Rab23<opb> PMID:7720556
- Rdh12 (retinol dehydrogenase 12): Rdh12<tm1Kpal>/Rdh12<tm1Kpal> PMID:17032653; Rdh12<tm1.1Cahb>/Rdh12<tm1.1Cahb> PMID:17130236
- Rp1 (retinitis pigmentosa 1 (human)): Rp1<tm2.1Eap>/Rp1<tm2.1Eap> PMID:22927954
- Rpl24 (ribosomal protein L24): Rpl24<Bst>/Rpl24<+> PMID:9331275
- Rs1 (retinoschisis (X-linked, juvenile) 1 (human)): Rs1<tmgc1>/Rs1<tmgc1> PMID:16088326; Rs1<tm1Sie>/Y PMID:15326152; Rs1<em1Fegu>/Y PMID:29379415
- Rtbdn (retbindin): Rtbdn<tm1.1Itl>/Rtbdn<tm1.1Itl> PMID:29079576
- Sv2b (synaptic vesicle glycoprotein 2b): Sv2b<tm1Baj>/Sv2b<tm1Baj> PMID:19381277
- Tgfb2 (transforming growth factor, beta 2): Tgfb2<tm1Doe>/Tgfb2<tm1Doe> PMID:11784073
- Tub (TUB bipartite transcription factor): Tub<tub>/Tub<tub> PMID:7479945
- Tulp1 (TUB like protein 1): Tulp1<tm1Pjn>/Tulp1<tm1Pjn> PMID:10607826
- Vldlr (very low density lipoprotein receptor): Vldlr<tm1Her>/Vldlr<tm1Her> PMID:17562991
